Organism: Arabidopsis thaliana
Source: Gene Ontology annotations
Aspect: biological process
Evidence codes: IDA direct assay; IMP mutant phenotype

Genes annotated directly (5):
- GRP19 (glycine-rich protein 19): involved in, IDA PMID:26305561
- GRP17 (glycine rich protein 17): involved in, IDA PMID:26305561
- MYB33 (myb domain protein 33): involved in, IMP PMID:15722475
- MYB65 (myb domain protein 65): involved in, IMP PMID:15722475
- MS1 (RING/FYVE/PHD zinc finger superfamily protein): acts upstream of or within, IMP PMID:18032630

Further genes annotated to more specific terms (3):
- BRI1 (Leucine-rich receptor-like protein kinase family protein)
- CPD (Cytochrome P450 superfamily protein)
- EMS1 (Leucine-rich repeat transmembrane protein kinase)

GO term: anther wall tapetum morphogenesis
The process in which the anatomical structures of the anther wall tapetum are generated and organized. The anther wall tapetum is a layer of cells that provides a source of nutrition for the pollen grains as they mature.
Identifier: GO:0048655
Parent terms: is a developmental process involved in reproduction; is a post-embryonic plant morphogenesis; part of anther morphogenesis; part of anther wall tapetum development
Child terms with annotated genes: anther wall tapetum formation (3)
